Organism: Danio rerio
Source: ZFIN single-gene phenotypes, by affected structure or process
Aspect: biological process

Genes whose perturbation gives this phenotype (3):
- tbxta (T-box transcription factor Ta): (process quality) tbxta<tc41/tc41> ZDB-PUB-130726-15; (process quality) tbxta<b195/b195> ZDB-PUB-130726-15
- tdgf1 (teratocarcinoma-derived growth factor 1): (process quality) tdgf1<tz257/tz257> ZDB-PUB-130726-15
- tbx16 (T-box transcription factor 16): (process quality) tbx16<b104/b104> ZDB-PUB-130726-15

Phenotype: convergent extension involved in nephron morphogenesis
The morphogenetic process in which the renal epithelium narrows along one axis and lengthens in a perpendicular axis that contributes to the shaping of a nephron.
Identifier: GO:0072045
Parent terms: is a convergent extension involved in organogenesis; part of nephron morphogenesis
